Organism: Canis lupus familiaris
Source: Gene Ontology annotations
Aspect: molecular function
Evidence codes: IEA electronic annotation

Genes annotated directly (1):
- PYROXD1 (pyridine nucleotide-disulphide oxidoreductase domain 1): enables, IEA

Further genes annotated to more specific terms (8):
A0A8I3PN41, ADH4, CBR3, CBR4, CRYZ, TP53I3, VAT1, VAT1L

GO term: NADPH dehydrogenase activity
Catalysis of the reaction: NADPH + H+ + acceptor = NADP+ + reduced acceptor.
Identifier: GO:0003959
Parent terms: is a oxidoreductase activity, acting on NAD(P)H
Child terms with annotated genes: quinone reductase (NADPH) activity (6); NADPH dehydrogenase (quinone) activity (3)
